Organism: Escherichia coli K-12
Source: Gene Ontology annotations
Aspect: biological process
Evidence codes: IEP expression pattern

Genes annotated directly (1):
- hfq (RNA-binding protein Hfq): acts upstream of or within, IEP PMID:19118351

GO term: sRNA-mediated post-transcriptional gene silencing
A post-transcriptional gene silencing pathway mediated by the action of small regulatory non-coding RNAs (sRNAs). sRNAs are 20-500 nucleotides in length and found in bacteria.
Identifier: GO:0040033
Synonyms: small RNA-mediated gene silencing
Parent terms: is a regulatory ncRNA-mediated post-transcriptional gene silencing
